Organism: Sus scrofa
Source: Gene Ontology annotations
Aspect: molecular function
Evidence codes: IBA biological aspect of ancestor; IEA electronic annotation

Genes annotated directly (1):
- SC5D (sterol-C5-desaturase): enables, IBA; IEA

GO term: delta7-sterol 5(6)-desaturase activity
Catalysis of the reaction: a Delta(7)-sterol + 2 Fe(II)-[cytochrome b5] + O2 + 2 H+ = a Delta(5),Delta(7)-sterol + 2 Fe(III)-[cytochrome b5] + 2 H2O.
Identifier: GO:0050046
Synonyms: lathosterol oxidase activity
Parent terms: is a sterol desaturase activity
